Primary hematopoietic stem cells
Homo sapiens, Harmonizome dataset Roadmap Epigenomics Cell and Tissue DNA Methylation Profiles

Set type: cell type or tissue
Association: gene-cell type or tissue associations by differential methylation of gene across cell types and tissues
Measurement: DNA methylation by bisulfite sequencing, MeDIP-seq, or MRE-seq

High dna methylation (757):
THPO, MB, SZT2, PGLYRP4, GGT5, ZNF638, WTAPP1, IGSF3, MMP1, TK2, ABLIM1, BCAM, OSBPL7, ZNF257, ISG20, GOLGA6L7, LINC00870, MS4A15, SSX4B, RSPH10B, EXOC2, CBARP, TBC1D9B, NUTM2G, CLEC18A,
SIPA1, SLC7A8, ITPKC, SYNJ2, TMEM273, MRPS35, RDH5, LOC100505776, BLOC1S1-RDH5, UMODL1, TNIP1, TDRD1, LINC00544, FLII, RIPK4, LOC643339, EBNA1BP2, LOC100133461, SMTNL2, DHRS4, RNF223, SLC44A2, MORC2, RGS3, MFSD12,
MRO, LGI4, CDCA7, TLCD3A, EGF, RHOH, SLC44A4, NUBP2, MMP11, OSBPL5, ZKSCAN7, MAB21L4, PCNT, RASGRP4, NTNG2, LILRB1, COL18A1-AS2, CHN1, CD207, RUSC2, APOD, CCDC88B, SSBP3, FHIT, LY6E-DT,
C10orf71, CNP, HDDC2, ETV4, UVSSA, SYNM, HS1BP3, DHRS4L2, TMEM184A, SLC6A11, SLTM, AEBP1, FAT4, IFNL2, WFDC5, XKR6, AFF3, ITIH5, SUPT20HL2, BMP8B, TGFB2, ZNF843, REXO1, ANXA6, MIS18A,
CDK2AP1, SRP14-DT, GOLGA6A, SLC24A4, BANF2, LILRB3, CHST11, MUC17, TEKTIP1, LAMP1, STEAP3, SLC9A3, CIT, HRCT1, TFPI, CDK18, SLC22A14, HDGFL2, RPLP0P2, SAP30BP, TMEM219, DHRS4L1, C8orf58, ADA2, SBF1,
MSRA, RNF212, FFAR2, DZIP1L, MOCOS, KREMEN1, TMEM147, LOC145783, MYOZ3, RHBDF1, COQ8A, ZNF354A, TFAP4, FRMPD2, FARP2, MCC, ULK3, LGALS3BP, LOC100130849, LOC645166, RAB3IL1, SMIM35, APOBR, KIF26A, TECR,
WFS1, TYROBP, GADD45GIP1, DDX24, MRPS2, MFHAS1, NAT10, HEATR5A, NHSL3, RNF43, USF3, TRIO, IGF2BP1, SCAP, LINC00905, KCNN3, SAMD8, WBP2NL, KLK6, GPX2, BBS9, LOC100505622, FBXL14, KNDC1, ZNF628,
LANCL2, ITPRIPL1, RRN3P2, CMTM8, LAMB3, PRDX1, GAS6-AS1, TLDC2, CAMKV, CRTC1, SLC39A14, NFIC, MYOZ1, CFP, NCR1, STX11, ARMH1, GRAP, KCNQ1OT1, LCN1, POLR3H, TMCO4, RAB36, COL4A2-AS1, CCDC13-AS1,
PTCRA, TMC4, SFTPB, RCOR1, PMS2P2, ERI2, DCUN1D3, COLEC12, FGF21, CREG1, NINL, TOR3A, LINC00469, RXFP4, RBMS2, UCK2, ADAMTS6, PLEKHA2, DTX2P1-UPK3BP1-PMS2P11, OR8U8, DSP, KHDC3L, HDAC4, RRP7BP, MUC2,
CHST13, RASA3, PRKCZ, HSPB7, RTN4R, FAM3D, INS, ATP2A3, AQP1, PHYHD1, CDHR1, CLEC18B, GTF2I, RCSD1, ZNF618, IKBKE, SDR9C7, ABCG2, CTRB1, ZNF565, POLN, AQP6, SIPA1L2, TXNDC11, MORN1,
LINC00908, HRH1, DRC3, RBM15, PTP4A3, LOC285692, PIAS3, VANGL2, UNKL, ARSK, LINC01630, MINK1, ARC, PGAP6, PGPEP1, ZNRF3, PTK7, TEX10, EPPK1, UNC13D, KIF1C, GRAPL, MAD2L1BP, GMPR, WNT5B,
PDCD11, POU6F2, HSPA4, GLIS3-AS1, XKR4, LAMA3, BCAR1, CHP1, MTUS2-AS1, SH2D4B, FAM74A3, SLC18A1, STON1, ENTHD1, LOC338797, ELF1, LCP2, ZNF414, WDR73, HHLA1, MEGF11, LCN12, KRT15, DLL4, LINC00424,
DEGS2, KLF12, CCN6, RFTN1, FRMPD1, LINC00927, APOL3, FDX2, OAS3, KDELR3, RAB11FIP3, GRAMD2A, NOX3, TREH, PLA2G4D, KLK12, DMD, ZBTB40, PSAPL1, KDELR1, WRAP73, CCDC197, GAMT, INTS4, MEGF6,
GAS6, INIP, SDHAF4, NR1H3, IL13RA1, ANO1, ADH5, LOC100499484, PADI2, DLK1, SHANK3, IL32, ELAC2, BSG, COMMD7, C1orf198, LRRC3C, IFITM3, NECTIN1, ACOXL, PEAK3, ODC1, SLC9A8, FXYD1, DCLK2,
SERPINF1, HYDIN, LOC100507156, GPR157, TMLHE-AS1, SAMD14, PEAR1, ZNF564, LOC493754, ASB7, CHRFAM7A, COL6A5, ARMC6, MYLK3, NOP14-AS1, CORO7-PAM16, CD63, EPHA2, SLC45A3, DNAH11, CCT3, ECHS1, AIRE, RRM2, HMOX1,
XRN1, ENTREP1, LPAR3, KLHDC8B, SPAG11B, RORC, DEPTOR, RAX2, FGFR4, ARVCF, DPCD, LYPD6B, YJU2B, FMN2, ADCK5, POPDC3, TGM6, RYR2, SH2D6, CYBA, RELB, CTDP1, UBALD1, ACER3, STAG1,
ARSA, RASIP1, WDR89, SGMS1, MAIP1, SULT2A1, DDX51, SCTR, TMEM132B, CCDC85A, ATP6V1E1, TMUB1, CAPN13, MIR548O2, BOK-AS1, CCND3, TSPAN17, IRF7, IRS1, GINS2, RXFP1, NUDT8, FAM170B-AS1, VASN, SNTG2,
ITFG2, NELFA, CALML3, SLC1A4, PHF21B, HIC2, TOMM6, NOP14, PRICKLE4, ROGDI, CYTH3, APOBEC3H, EMILIN2, IFI27, PLEKHO2, BRD4, TTLL5, SCNN1B, FLYWCH2, PIK3R5, CDC25B, STK32C, TST, CHSY1, APOB,
DVL1, MC5R, RIPOR3, GPAT2, OSBPL2, HPN, ZNF835, NDUFB7, NOD1, NBR2, GTF2H3, ELK4, RABGAP1, OLMALINC, ENTPD3-AS1, SLC4A2, KCNB1, VPS4A, CTPS2, AHNAK2, UMODL1-AS1, PRMT2IP, NAA40, TMEM259, P2RY12,
NECTIN2, SPTLC1, SLC22A11, CRMP1, NUCKS1, LOC728730, SPATA32, RASAL3, DOHH, PRSS45P, DAGLB, COX16, PNPLA3, ZMAT5, MIR99B, MIRLET7E, PLEKHF1, MRPS18A, ARHGAP33, SNORD88A, CUL4A, FNDC11, RPS6KL1, KMT5B, CEP78,
GCAT, NEU4, CNN1, RMST, CNEP1R1, ST8SIA2, CORO7, GSTK1, FAM170B, UBE3B, ZNF878, ITGA9, ADAMTSL1, ZNF438, ANKDD1A, SYDE1, IL25, DDX49, RCC1L, NFE2, FBXO21, FIBCD1, CACFD1, PARP10, SLC35A4,
SYT6, AGER, BMPR2, RPL3, SLCO3A1, ELP1, ABHD8, POLL, CBFA2T2, TPSB2, SLC66A1, PPP2R3C, MICOS13, EXOC3, SLC4A3, ACYP2, TRIM24, TMEM161A, SNHG7, BANP, EPHB2, GTF2IP1, CA5A, SLC4A8, FAM174B,
CDHR4, ZNF467, NFE2L1, STMN3, GAGE10, DHX58, SPIRE2, XG, ZSCAN10, PAPSS2, LOC652276, RING1, TRARG1, TMEM72, FBN1, SLC41A1, NDUFAB1, MRPL54, BLK, BRAT1, GJB4, EIF4B, OIT3, BICC1, AP1M2,
PSG9, FANCC, PEPD, ADORA2B, MTA3, OSBPL10, ARHGAP45, CAMK2A, MLEC, PAK4, MIR4726, NSUN5, GJB1, NOL9, MYO1G, PYROXD2, MOCS1, HGFAC, FUT2BP, TCOF1, UPK3B, PLXNB1, CCDC13, RPL3L, TGFB3,
CDKL1, VWA3A, MAGEA6, CDHR2, NFATC1, CCKAR, HOMER3, SLC3A2, AQP12A, SLC9D1, MIR3667HG, PUM2, GLIPR2, TRMU, CORO1C, SMG1P1, PISD, BCL2L1, ETFB, HNRNPC, AHDC1, PWWP2B, RAD51L3-RFFL, KLK7, SCYL1,
SQSTM1, PCIF1, ITGA6, CASC3, H2AB3, MIA, SLC13A4, MIOX, PNMA8A, PRDX5, GRB10, ENTPD2, NUBP1, NDST1, FXN, MAU2, P2RX6, LINC00265, ANO9, RAB38, PPP2R5E, CPD, PTK2B, ODAD1, TRIM71,
CXCR5, CACNA1C-AS1, MARCHF8, DNAAF3, KIAA0232, ZIM2, HEXB, C8orf34, NTHL1, DYNC2H1, ZNF160, FLI1, LPCAT4, C1QTNF1-AS1, SAMTOR, KCNQ1, UIMC1, ZNF677, MCRIP2, XPO6, PREP, CPED1, INHA, LINC00856, TTC14,
PIP4K2A, SMAD5, PLXNC1, ITGAD, KCTD17, COX7A1, LOC100996291, TK1, CHRM4, RBM20, ITGB6, SIL1, ACTR3C, CD248, WBP1L, PRAMEF1, RANBP3L, EML3, CHTF18, ADRM1, STAC2, CYRIB, RICTOR, NAA60, ASB10,
BAIAP2, CCDC17, CAPN14, UQCR11, EPSTI1, LINC00664, GIPC3, SNHG6, LY6D, NACC1, TMEM61, CCNK, UBXN11, EIF4E2, OCLN, IQSEC1, ATP2A1, YDJC, MYO6, AKAP19, SLC29A3, KRT5, PSEN1, DCBLD2, COL9A3,
PRMT8, SYT15, VAV2, PSG10P, CD300LF, RFFL, ADGRG3, AGPAT1, KRT16P1, USP40, FGD5, FBRSL1, AIP, ZFR2, TET1, LAMA5, SECTM1, MX1, KRT16, ANKRD11, JAK3, MINDY4, SLC35F4, PLEK2, AMDHD1,
MAN2B2, C7orf57, LINC00111, ANKEF1, KLHL32, SERHL2, BABAM2

Low dna methylation (715):
HIF1AN, REC8, HAS3, STPG2, ELMO2, LARP7, CHMP2A, VMP1, CIBAR1-DT, HOXA13, SLC30A10, SLFN14, PTCHD4, NPW, SOX2-OT, MOXD1, SLC16A7, EIF4E1B, PEG10, ADCY3, DAW1, ELOA, TAF5, FAM120C, LOC284933,
LRRTM1, GOLPH3, ROPN1, YY2, TULP3, DRC9, KISS1R, KRT32, COL11A2, APBA2, ALOX15B, GADD45G, ARSD, TEAD1, GPAT4, KCNV1, CRYBG1, C22orf15, CES3, CLUL1, ANKS1B, MROH9, MACROH2A1, RAD1, LOC284798,
ERVMER34-1, LINC00642, ITPKB, PMEPA1, SLC22A13, PRR7, HBQ1, TMPRSS13, RPS7, C17orf58, GRHPR, ZNF506, NDUFC1, SNRNP40, DAPK3, TRPM8, FRAT1, LOC646938, SYF2, RPS6KA2, C11orf65, LOC285819, SLC68A1, PCDHGC5, KLHDC8A,
AFDN, CPXM2, LOC729683, CATSPER2P1, FBXO15, LINC00937, AGBL3, PCDHAC2, IRAK3, TMEM91, ZNF573, ZSWIM3, GPT2, ARIH2OS, LINC00662, FIBP, UQCRH, C1QL1, PSMD7, ADAM2, PARD6A, BRIX1, CRPPA, RPL35, NXPH4,
ZNF284, EEF1AKMT3, GAPDH, MOS, ARHGAP1, LAMA4, HOPX, ZNF20, RNF144B, DRAM1, USE1, HOXD4, LOC100190940, ZNF99, CPM, TPM4, VRK3, CD70, FOXP1, PKN1, ALKBH6, HCRTR1, HYLS1, CCNI, SIX2,
TRIM51, HOXD1, DYNC1I2, RNASET2, PRMT7, RAC2, CFC1B, ZNF621, NETO1, KRI1, CADPS, CFAP300, SLC66A3, GSAP, IL2RA, CLEC14A, SPATA19, ZNF296, ZNF546, THAP8, FAM225A, GALNT3, SLC26A5, AAAS, ZSCAN31,
MMP23A, EXOSC10, NHLH2, ZNF574, SEC61A1, TRIL, IRAK1, NLRC3, CFC1, FAM78A, TNFRSF10C, CDSN, RPL12, MLXIPL, MT1H, KIAA0513, LOC101059948, RHBDL3, TEX22, SNAPIN, KCNJ5-AS1, GOLGA8IP, ZNF729, VAV3-AS1, RAD51D,
TMTC4, RFESD, GTF2IRD1P1, FAM90A27P, B3GALNT1, NEU1, LRIF1, NGB, RGS16, PINLYP, ZNF778, FBXO43, LINC00842, EPHA3, NOS1, TFAP2B, CLHC1, MTMR7, NUP54, ACOT7, TMEM59L, GPX1, FAM215A, ETV6, STEAP1B,
GDF6, ARHGEF18, LAMB1, RPL38, ZNF274, RGS9BP, NOLC1, KRT27, TNK1, SUMO1, BTNL9, SAMD12, SAMD12-AS1, OXER1, TLX3, MPV17L, ANAPC1P1, PLA2G2C, MAFG-AS1, PHYH, RBM10, ERVK13-1, DCAF10, HOTTIP, ANKRD20A3P,
SYS1, ZNF596, LOC339975, MGC45800, HM13, SCAF8, CSRP2, PRR15, MATCAP1, GK, CHRNB3, KRTAP10-2, TFCP2, PNMA8B, FAM222B, UNC45B, NDUFA2, SMURF1, CHODL, LINC00954, LBX2, ESR1, PARP14, FAM120B, RIN3,
SLC17A7, TRMT112, TENM4, SHISA8, CRYL1, TRIM38, TRPV3, OSCAR, KLK14, LCNL1, ZDHHC22, CBLN1, LOC643387, LOC151174, BEST2, ZNF707, HSPA2, BTBD16, PLEKHA6, EPS8L2, RIMS3, DOP1A, MOSPD3, LMCD1-AS1, ANKRD35,
GPHN, AEBP2, HSD17B11, TIAM2, RUBCN, SSTR2, NEURL1B, LIF, SSRP1, EML6, PPP1R3C, SURF2, BAD, SLC51B, HSDL2, C22orf23, BTBD7, NUGGC, PIK3AP1, SLC38A7, PEAK1, TSPAN2, OVCH1-AS1, PLEKHB1, OVCH1,
LRCH4, SLC4A1, ASCL2, PGF, MIAT, ABHD4, UPP1, NFRKB, ZNF829, LMAN1, LOC283922, ATP1A2, CLTC, UPK3A, STEAP4, TUBA3E, ZP3, TMEM121B, GHRL, HPCAL4, ABCC8, TMEM63B, HOXA7, HS6ST1, NOL3,
RHOA, HSD11B2, DPH6, TAGLN2, SCG2, VIL1, ZNF619, CLEC3B, ACTRT1, RCAN3, GPR88, GHRLOS, CSMD2, PALB2, GRM5-AS1, DCTN5, ARHGEF33, SORBS2, LINC00665, CLPB, S1PR5, ARHGAP20, SCYL2, COMTD1, MGA,
DEPDC4, ZNF540, PCDHGC3, NPR1, ZMYND10, ZNF66, MEN1, ZNF491, EIF4EBP3, CALML4, MT1M, MT1L, GRWD1, PAG1, KLHL5, LOC729732, PCDHGC4, DEFA10P, LYL1, ZBTB16, LOC100499489, SUGP2, EIF3B, NDUFV3, HOXA9,
FOXS1, ARPC2, SNRPA1, PCDH8, RASSF1, PCDH9, PTCH2, CDH19, XRN2, PHYHIPL, SPAG1, C5orf58, SPI1, AMIGO1, TRIM36, TGFBI, NPBWR1, APCDD1L, MTIF2, COL9A1, CPSF4, LOC100506207, SLC35B3, CFAP119, CC2D2A,
CITED2, FKTN, SPAG4, NDUFAF3, LIMS3-LOC440895, NEURL2, MYOM3, IFTAP, LRP4, GAS2L2, CHRNE, RBM6, FAM81A, SYTL2, MELTF, GATA4, LRRC73, FKBP6, KIF19, DTNA, ELAVL1, TMEM127, DPP8, TRIM50, PAPOLB,
P2RY6, SDHA, PPIF, ANKHD1-EIF4EBP3, CCDC97, ZNF790-AS1, TPST2, ZNF142, TULP1, LDLRAD4, TM9SF2, LYPD2, USPL1, PARP11, DELE1, SLC38A12, LOC100289656, ZCCHC2, BRDT, SPATA13, KLF1, SMAD4, PTCD1, SKAP2, PLCD1,
XRCC2, CDH26, BTBD9, GAPVD1, PHKA1, OXCT2, SNX6, HIGD2B, HOXC11, ACTL6A, FOXD4L1, KRT26, PPP1R3G, MIR646HG, BCL2L10, VPS37D, PAFAH2, GUCY1B1, DPYS, TBC1D15, MLYCD, IFI27L1, UBR7, PXMP4, IGSF8,
ZNF317, CEL, CCM2, TTC7A, CHCHD6, GTF2IRD2, PTGER2, CENPO, VPS11, HIC1, CDH13, C16orf86, GGTLC1, C11orf87, ABTB2, RBAKDN, CXorf38, ZNF79, TOMM70, POU5F2, ECE1, SLFN12L, TMTC1, EDNRB, LINC00879,
CCL25, ADAM30, ZNF737, CCN4, ZNF665, CD1D, TFE3, LOC254896, ALKBH4, VASH1, RPL7L1, GALNT15, RAD54B, CD79A, ZNF667-AS1, PCYT1B, LRP6, ADGRE2, CNNM1, FBLN5, GLT8D1, ZNF823, FN3KRP, SNX5, SLC5A9,
BMP4, JSRP1, SRRM4, ATP5MF-PTCD1, VPS36, NHLRC3, MYF6, SLC16A5, ELL2, UBE2Q2, CPNE8, CPSF7, TIPE3, HSF2BP, SLCO2B1, ITPR1, PDE10A, ERI3, PIANP, ISL2, MTFR2, REM1, TBX2, PFAS, TMEM200B,
TACSTD2, FAM218A, EMB, EIF4A3, TBX5-AS1, HCG11, SLC12A3, SYPL1, CETP, PHF11, INPP5K, LMTK2, CEP57, CYP1B1, MICAL3, ZNF200, CPXM1, LINC03040, MAPK13, MMAB, FERD3L, BCL7B, BTBD17, ZNF22-AS1, RRM1,
LRRC8E, ACP6, PDRG1, FRMPD4, PLIN2, RNGTT, USP6, PAEP, RALA, PURB, ZNF34, PTPN1, ANHX, PDXDC1, STMN4, NRP2, RPL13, IL10RB, RAB3A, SSNA1, IL10RB-DT, RPS15AP10, DPY19L2, FLJ30679, ACP5,
MRPL45, TRPS1, PRKRA, PJVK, SDC1, PIERCE1, GNG11, TBC1D20, IRX2, PCCB, HOXD11, ZNF763, TRIM35, HPSE2, GNAI2, ALDH1A2, LINC00115, HMGA2, CRTAP, CYP2R1, TAP1, LRRC55, SLC16A14, FER1L6, HRC,
WNK4, POM121L1P, LOC100131655, OCIAD2, DGKB, TP53AIP1, STAU1, FBH1, ZNF214, NRIP3, CSRP1, PTPN7, ADAMTS19, TPBG, MBLAC1, XPNPEP2, PABPC1L2A, PIP4P1, TOX, TUBA3C, DNAJC1, RBM27, PRKCH, MAP7D2, RILPL2,
ZBTB39, GLMP, SIRT2, C22orf39, AHSA2P, DNAAF11, IRX6, F2R, PDE4D, NOMO1, UCP2, CACNA1F, ITGA4, CLMP, KLHL15, IRAK2, ZNF217, FAM221A, IGSF9B, DIRAS3, CEBPE, DUSP5P1, FBXO17, LEKR1, ZNF726,
FAM180B, HMBS, RAB44, PRECSIT, CHMP1A, SPN, ZNF497, DAB1, HRK, GRTP1, KCNJ1, C17orf100, VAV3, EDEM1, FAM3C, TMT1A, POMC, ANKRD18A, DMXL1, PP12613, ZNF283, POP1, NIN, FGF17, QPCT,
SLC1A5, CBY3, FOXN4, PTCHD3P1, RPS19BP1, ZNF7, TRIM54, NOL12, FAHD2B, OGFR, SLC5A4, KCTD8, UNC119, BOD1L2, ZNF510
